# protein serine/threonine/tyrosine kinase activity

Organism: Xenopus tropicalis
Source: Gene Ontology annotations
Aspect: molecular function
Evidence codes: IBA biological aspect of ancestor; IEA electronic annotation

Catalysis of the reactions: ATP + a protein serine = ADP + protein serine phosphate; ATP + a protein threonine = ADP + protein threonine phosphate; and ATP + a protein tyrosine = ADP + protein tyrosine phosphate.

Genes annotated directly (1):
- ttk (TTK protein kinase): enables, IEA; IBA

Genes annotated directly: enables, IEA (11):
- clk1 (CDC like kinase 1)
- clk2 (CDC like kinase 2)
- clk3 (CDC like kinase 3)
- dstyk (dual serine/threonine and tyrosine protein kinase)
- dyrk1a (dual specificity tyrosine-(Y)-phosphorylation regulated kinase 1A)
- dyrk1a.2 (dual-specificity tyrosine-(Y)-phosphorylation regulated kinase 1A, gene 2)
- dyrk2 (dual specificity tyrosine phosphorylation regulated kinase 2)
- dyrk3 (dual specificity tyrosine-(Y)-phosphorylation regulated kinase 3)
- LOC101730247 (dual specificity testis-specific protein kinase 1)
- tesk2 (testis associated actin remodelling kinase 2)
- tnk2 (tyrosine kinase, non-receptor, 2)

Further genes annotated to more specific terms (7):
- rap1a (RAP1A, member of RAS oncogene family)
- map2k1 (mitogen-activated protein kinase kinase 1)
- map2k5 (mitogen-activated protein kinase kinase 5)
- map2k4 (mitogen-activated protein kinase kinase 4)
- map2k7 (mitogen-activated protein kinase kinase 7)
- mtmr8 (myotubularin related protein 8)
- map2k6 (mitogen-activated protein kinase kinase 6)

Identifier: GO:0004712
Synonyms: dual-specificity kinase activity; dual-specificity protein kinase
Parent terms: is a protein kinase activity
Child terms with annotated genes: MAP kinase kinase activity (7)
